WAC (Homo sapiens): relations recorded in MSigDB transcription factor motif sets

WAC has its expression controlled by AHR; GATA1; GTF3A; HMGA1; HNF1A; MAZ; MEF2A; MYB; NRF1; PAX4; SP1; STAT6; TFDP1.